Organism: Drosophila melanogaster
Source: FlyEnrichr library GO Molecular Function 2018
Set type: genes annotated to a Gene Ontology molecular function

Genes (24):
Bmcp CG16736 Dic1 Dic2 Dic3 Dic4 DPCoAC frc MCU Mpcp1 Mpcp2 Mvl NaPi-III Oatp26F Oatp30B Oatp33Ea Oatp33Eb Oatp58Da Oatp58Db Oatp58Dc Oatp74D Prestin Tpc1 Tpc2

Set: secondary active transmembrane transporter activity (GO:0015291)
